phenotypic switching
Mus musculus, Gene Ontology annotations

A reversible switch of a cell from one cell type or form to another, at a frequency above the expected frequency for somatic mutations. Phenotypic switching involves changes in cell morphology and altered gene expression patterns. For example, Candida albicans switches from white cells to opaque cells for sexual mating. Phenotypic switching also occurs in multicellular organisms; smooth muscle cells (SMCs) exhibit phenotypic transitions to allow rapid adaption to fluctuating environmental cues.

Identifier: GO:0036166
Parent terms: is a cellular process
Aspect: biological process
Evidence codes: IMP mutant phenotype

Genes annotated directly (1):
- Ehmt2 (euchromatic histone lysine N-methyltransferase 2): acts upstream of or within, IMP PMID:24584053
